# peripheral nervous system development (GO:0007422)

Organism: Drosophila melanogaster
Source: FlyEnrichr library GO Biological Process GeneRIF Predicted zscore
Set type: genes predicted for the term from their co-expression with genes already linked to it

Genes (19):
babo, Cap-H2, Dark, DCP2, disp, emc, heph, kug, kuz, Nipped-A, Nrx-IV, pod1, robo1, sd, Src42A, tara, Tollo, Vang, Wnt5
